lymphocyte apoptotic process
Sus scrofa, Gene Ontology annotations

Any apoptotic process in a lymphocyte, a leukocyte commonly found in the blood and lymph that has the characteristics of a large nucleus, a neutral staining cytoplasm, and prominent heterochromatin.

Identifier: GO:0070227
Parent terms: is a leukocyte apoptotic process
Child terms with annotated genes: B cell apoptotic process (2); T cell apoptotic process (4)
Aspect: biological process
Evidence codes: IEA electronic annotation

Genes annotated directly (1):
- CASP7 (caspase 7): involved in, IEA

Further genes annotated to more specific terms (6):
BAX, FAS, FASLG, GLI3, NFKBIZ, RIPK1
